ZNF781 (zinc finger protein 781 (pseudogene))
Homo sapiens, ChEA3 tissue library, brain

Content: genes co-expressed with the factor in samples of this tissue

Co-expressed genes (300):
RPL31P20, RP11-548K12.3, ALDH7A1P2, AC009517.2, AC004854.5, TAS2R9, RP11-446H18.1, RP11-428P16.3, TMT1B, C3orf70, RP11-390P2.2, OR3A1, ALPK1, LCN10, DMTF1, RP11-927P21.12, RP11-613F22.7, LCLAT1, NFIA, ASTN2, LDHBP3, ZNF654, ZNF22, AC093616.4, BAZ2B,
THUMPD1, TCF4, EIF4E, TECRL, SAR1B, SNTG1, RPAP2, HTN3, LDHAL6CP, SLC22A25, PTEN, RDH16, TIGD1, SEPTIN7, ANGPTL1, PHIP, TMEM182, ARHGAP15, CHD9, MCTP2, PELI2, HTN1, PARP15, POTEC, CACNB2,
ANKRD10, RHBDF1P1, CYSLTR1, DELEC1, ITGB8, SRGAP2C, ZSCAN30, ABCC9, EPPIN, ZNF93, AP002962.1, RP11-749H20.3, RPL36AP33, REXO1L1P, NXNL2, RP11-526A4.1, FAM171B, EFCAB3, KANSL1L, DPYSL2, SLC35F1, SLF2, CSNK1A1, TPH2, KCNE4,
SRSF6, RP11-153M7.3, MIPOL1, FNTA, HTRA4, RPS15AP3, WDPCP, CFAP69, ZNF292, RP11-157K17.5, ABCA9, KMT2C, CAPS2, ZNF638, FMO5, FRK, C6orf62, KLHL28, ORC4, ACSM2A, RP11-453N18.1, MTND4P14, ZNF471, SLFN12L, RP4-635E18.9,
PHTF2, POU5F2, TMEM212, SBNO1, ARID4A, POGZ, AL365202.1, MORC4, RNFT1, LINC02898, ZNF662, ZNF286A, EYA3, ANKRD36BP2, TMEM33, RP11-386I23.1, PPP1R12A, FAM241A, PHKB, PTPRZ1, WTAP, CALM2, OPHN1, ASB4, NFIB,
PPIP5K2, JMJD1C, DDX5, BNIP3P17, CAPZA2, NPAP1, SRSF3, ZC3H11D, WHAMMP3, STON2, CCDC88A, SWT1, SOX6, MAP3K1, ATOSA, SULT1C5P, IGFL4, RFTN2, KLF8, RP11-572P18.1, EYS, RIMKLB, AL023806.1, TLK1, AC008072.1,
IGDCC4, FNIP1, C4BPB, ANKRD36, BLOC1S6, ATP10B, CDC42BPA, NUP107, UBR2, PDHB, SOX4, ALG11, BCLAF1, DPY19L2, RP11-484L7.2, AC024560.3, GADL1, CTSC, CCDC66, N4BP2L2, SULT1B1, GPATCH2L, RP11-537I16.2, ZNF518A, MCOLN3,
MTPAP, PHC3, RP11-381E24.4, USP31, EFCAB6, SHISA9, ZNF568, KMT2E, AKR1B15, SNRPGP10, TTC3, SEC24B, C11orf98P1, GCA, DENND4C, CREB5, CAMK2D, RP1-76C18.1, GGNBP1, MORF4L1, CTCFL, VWA3B, TRAPPC3L, NAA35, TP53BP1,
SFT2D2, SPATA6L, LDHB, ATP9B, ZNF562, SHC4, ERVW-1, SREK1, OR2AK2, ZNF148, SPDYE2, PNISR, ESCO1, CLHC1, CUL4AP1, DCLRE1C, TOR1AIP2, SLC5A1, SOX9, CTD-2554C21.2, ZCCHC7, TCAF2, USP47, MARCKS, REV3L,
FOXG1, LRRC49, FSIP2, ETNK1, CCDC169, EFHC1, RANBP17, TMC2, DNTTIP2, GNAI3, CLK1, CEP83, TFPI, P2RY14, DDX3Y, KYNU, NUDT3, MDM4, AQR, CA5B, MIR9-1HG, RASEF, GPR171, TOGARAM2, KCNV1,
CNOT2, C9orf72, MAPK1IP1L, ANKRD36C, CLN5, KPNA5, ALG10B, MPPED2, ASB3, INTU, SHPRH, ANKRD20A19P, ZNF529, INSL4, GPBP1, CACUL1, INSL6, TMEM45A, SYNE2, TEX35, EID3, GLCCI1, BNIP3L, STMN1, PCMTD1,
NEMF, UBA6, C8orf34, DHX36, EPM2AIP1, LINS1, SRGAP2B, THOC2, ERO1A, ALG1L3P, FSD2, LILRB4, CASP14, RYR3, RP11-124L9.2, MYOM3, FERP1, OPRM1, DERL2, FCRL5, ZNF451, RP11-9J18.1, PRKD3, CARINH, PLG
